Organism: Homo sapiens
Source: Enrichr library Rummagene transcription factors
Set type: gene sets mined from supplementary tables of open-access papers
Resource: https://rummagene.com/

Genes (40):
- PGAP6 (post-GPI attachment to proteins 6)
- SGMS1 (sphingomyelin synthase 1)
- FBXL16 (F-box and leucine rich repeat protein 16)
- TNFRSF10D (TNF receptor superfamily member 10d)
- PRPS1 (phosphoribosyl pyrophosphate synthetase 1)
- OGFRL1 (opioid growth factor receptor like 1)
- TOP1MT (DNA topoisomerase I mitochondrial)
- IGF2BP2 (insulin like growth factor 2 mRNA binding protein 2)
- ARFIP2 (ARF interacting protein 2)
- EPAS1 (endothelial PAS domain protein 1)
- ELF3 (E74 like ETS transcription factor 3)
- SWAP70 (switching B cell complex subunit SWAP70)
- DEAF1 (DEAF1 transcription factor)
- EIF3L (eukaryotic translation initiation factor 3 subunit L)
- CMBL (carboxymethylenebutenolidase homolog)
- RPS6 (ribosomal protein S6)
- MAL2 (mal, T cell differentiation protein 2)
- HMBOX1 (homeobox containing 1)
- OSBPL9 (oxysterol binding protein like 9)
- TNFRSF10A (TNF receptor superfamily member 10a)
- CAPN2 (calpain 2)
- ZSCAN2 (zinc finger and SCAN domain containing 2)
- PUSL1 (pseudouridine synthase like 1)
- DUSP8 (dual specificity phosphatase 8)
- SLC25A30 (solute carrier family 25 member 30)
- TXNDC16 (thioredoxin domain containing 16)
- ATP8B1 (ATPase phospholipid transporting 8B1)
- RPL13A (ribosomal protein L13a)
- PDE3B (phosphodiesterase 3B)
- STARD13 (StAR related lipid transfer domain containing 13)
- TNFRSF10B (TNF receptor superfamily member 10b)
- HSF1 (heat shock transcription factor 1)
- RNF223 (ring finger protein 223)
- RHOBTB2 (Rho related BTB domain containing 2)
- RCC1 (regulator of chromosome condensation 1)
- LARP7 (La ribonucleoprotein 7, transcriptional regulator)
- EIF3F (eukaryotic translation initiation factor 3 subunit F)
- TNFRSF10C (TNF receptor superfamily member 10c)
- AEN (apoptosis enhancing nuclease)
- POLR1D (RNA polymerase I and III subunit D)

Set: PMC10337103-13046 2023 2747 MOESM1 ESM.pdf-8-ENSG00000256771 ZNF253
Study: PMC10337103
